Organism: Homo sapiens
Source: Harmonizome dataset MiRTarBase microRNA Targets
Set type: microRNA
Association: target gene-microRNA associations from low-throughput or high-throughput microRNA targeting studies
Measurement: association by data aggregation

Genes (1):
- TP53 (tumor protein p53)

Set: hsa-miR-612
microRNA 612. microRNAs (miRNAs) are short (20-24 nt) non-coding RNAs that are involved in post-transcriptional regulation of gene expression in multicellular organisms by affecting both the stability and translation of mRNAs. miRNAs are transcribed by RNA polymerase II as part of capped and polyadenylated primary transcripts (pri-miRNAs) that can be either protein-coding or non-coding. The primary transcript is cleaved by the Drosha ribonuclease III enzyme to produce an approximately 70-nt stem-loop precursor miRNA (pre-miRNA), which is further cleaved by the cytoplasmic Dicer ribonuclease to generate the mature miRNA and antisense miRNA star (miRNA*) products. The mature miRNA is incorporated into a RNA-induced silencing complex (RISC), which recognizes target mRNAs through imperfect base pairing with the miRNA and most commonly results in translational inhibition or destabilization of the target mRNA. The RefSeq represents the predicted microRNA stem-loop. [provided by RefSeq, Sep 2009] (NCBI Entrez Gene Database, 693197)
Link: http://mirtarbase.mbc.nctu.edu.tw/php/detail.php?mirtid=MIRT005476
